GO term: mitogen-activated protein kinase kinase kinase binding
Species: Macaca mulatta
Database: Gene Ontology annotations
Description: Binding to a mitogen-activated protein kinase kinase kinase, a protein that can phosphorylate a MAP kinase kinase.
Identifier: GO:0031435
Synonyms: MAPKKK binding
Parent terms: is a protein kinase binding
Aspect: molecular function
Evidence codes: IBA biological aspect of ancestor; IEA electronic annotation

Genes annotated directly (1):
- SASH1 (SAM and SH3 domain containing 1): enables, IBA; IEA

Genes annotated directly: enables, IEA (9):
MAP3K11, TCF3, ROR2, DAZAP2, MARVELD3, PPEF2, DAB2IP, MAP4K2, STK38
